# succinate-CoA ligase complex (ADP-forming)

Organism: Schizosaccharomyces pombe
Source: Gene Ontology annotations
Aspect: cellular component
Evidence codes: IBA biological aspect of ancestor; IC inferred by curator

A heterodimeric enzyme complex, composed of an alpha and beta chain, most usually found in (but not limited to) bacteria. Functions in the TCA cycle, hydrolyzing succinyl-CoA into succinate and CoA, thereby forming ATP.

Genes annotated directly (2):
- lsc2 (succinate-CoA ligase beta subunit Lsc2): part of, IC
- SPOM_SPAC16E8.17C (succinate-CoA ligase alpha subunit): part of, IBA

Identifier: GO:0009361
Synonyms: succinyl-CoA synthetase, ADP-forming
Parent terms: is a succinate-CoA ligase complex
